microRNA set: Lpp
Species: Mus musculus
Database: miEAA, NPInter mature

microRNAs (6):
- mmu-miR-129-2-3p
- mmu-miR-489-3p
- mmu-miR-669f-3p
- mmu-miR-501-3p
- mmu-miR-1192
- mmu-miR-495-3p
